Organism: Arabidopsis thaliana
Source: Gene Ontology annotations
Aspect: biological process
Evidence codes: IBA biological aspect of ancestor

Genes annotated directly: involved in, IBA (5):
BRIZ1 BRIZ2 UBP10 UBP11 UBP9

GO term: Ras protein signal transduction
An intracellular signaling cassette in which a small monomeric GTPase of the Ras subfamily relays a signal.
Identifier: GO:0007265
Synonyms: Ras mediated signal transduction
Parent terms: is a small GTPase-mediated signal transduction
